regulation of organ morphogenesis (GO:2000027)
Caenorhabditis elegans, WormEnrichr library GO Biological Process AutoRIF

Set type: genes linked to the term through PubMed papers that mention both

Genes (110):
age-1 akt-1 alr-1 ari-1.1 ark-1 blmp-1 cbp-1 ceh-22 che-14 cog-1 cogc-1 cogc-3 cyb-3 cyp-35B1 daf-12 daf-16 daf-2 daf-36 daf-6 daf-9 dbl-1 dig-1 dre-1 dsh-1 dsh-2
efl-1 efn-4 egl-17 egl-38 egl-43 egl-5 elt-2 elt-7 end-1 eor-1 ets-4 gap-1 gap-2 gap-3 gon-1 hcf-1 hlh-6 hlh-8 hsf-1 ina-1 lag-2 let-23 let-60 let-607 lin-1
lin-11 lin-12 lin-17 lin-18 lin-23 lin-29 lin-3 lin-31 lin-35 lin-39 lip-1 lit-1 lon-1 mab-20 mab-21 mab-5 mig-17 mig-2 mpk-1 mup-2 myo-2 nhr-25 nhr-67 nmy-2 nob-1
pac-1 pat-10 pat-2 pax-2 pha-1 pha-2 pha-4 pkc-3 png-1 prkl-1 rad-23 sax-7 sma-1 smp-1 sod-3 spc-1 sqv-1 sqv-4 sup-35 sup-36 sup-37 tbx-38 tln-1 ubc-18 unc-5
unc-53 unc-6 unc-61 vab-23 vab-3 vang-1 vbh-1 wts-1 zen-4 zmp-1
